NECAB1 (Homo sapiens): relations recorded in curated interaction databases

NECAB1 interacts with AP1M1 (IntAct/BioGRID) [PMID 32296183]; APP (BioGRID) [PMID 21832049]; ATOX1 (IntAct/BioGRID) [PMID 32296183]; BHLHA9 (IntAct/BioGRID) [PMID 32296183]; BMP2K (IntAct) [PMID 35452674]; BRPF1 (IntAct/BioGRID) [PMID 32296183]; CCDC6 (IntAct/BioGRID) [PMID 28514442, 33961781]; CDC37 (IntAct/BioGRID) [PMID 32296183]; CPNE4 (IntAct/BioGRID) [PMID 32296183]; CPNE7 (IntAct/BioGRID) [PMID 32296183]; CPNE8 (IntAct/BioGRID) [PMID 32296183]; DAPK1 (IntAct/BioGRID) [PMID 29513927]; DISC1 (IntAct/BioGRID) [PMID 32296183]; FMNL2 (BioGRID) [PMID 32296183]; IP6K3 (IntAct/BioGRID) [PMID 28514442, 33961781]; KANSL2 (IntAct/BioGRID) [PMID 28514442, 33961781]; LNX1 (IntAct/BioGRID) [PMID 32296183]; MCRS1 (IntAct/BioGRID) [PMID 28514442, 33961781]; MORF4L1 (IntAct/BioGRID) [PMID 32296183]; MPRIP (IntAct/BioGRID) [PMID 28514442]; MTX1 (BioGRID) [PMID 31536960]; NECAB2 (IntAct/BioGRID) [PMID 28514442, 32296183, 33961781]; NECAB3 (IntAct/BioGRID) [PMID 28514442, 33961781]; PAX4 (BioGRID) [PMID 32296183]; PCNT (IntAct) [PMID 35914814].
NECAB1 interacts with PICALM (IntAct) [PMID 31413325]; PRNP (IntAct/BioGRID) [PMID 29791485]; RAI14 (IntAct/BioGRID) [PMID 28514442]; RNF138 (IntAct/BioGRID) [PMID 28514442, 33961781]; SNX11 (IntAct/BioGRID) [PMID 32296183]; TCEA2 (IntAct/BioGRID) [PMID 32296183]; TCEANC (IntAct/BioGRID) [PMID 32296183]; TOMM22 (BioGRID) [PMID 31536960]; UTP4 (IntAct/BioGRID) [PMID 28514442, 33961781].